Transcription factor: ZNF20 (zinc finger protein 20)
Organism: Homo sapiens
Source: ChEA3, ARCHS4 co-expression library
Content: the 300 genes whose expression follows the factor's most closely across public RNA-seq samples

Co-expressed genes (300):
CA5A, ZBTB8B, ZNF713, ZNF556, TCF23, ZNF793, GTF2IRD2, FAM221A, GEMIN6, MORN3, NPFFR1, TSLIG3C, IGHD1-1, IGHD1-14, IGHD1-20, IGHD1-26, IGHD1-7, IGHD1OR15-1A, IGHD1OR15-1B, IGHD2-21, IGHD4-11, IGHD4-17, IGHD4-23, IGHD4-4, IGHD4OR15-4A,
IGHD4OR15-4B, IGHD5-12, IGHD5-18, IGHD5-24, IGHD5-5, IGHD5OR15-5A, IGHD5OR15-5B, IGHD6-13, IGHD6-19, IGHD6-25, IGHD6-6, IGHD7-27, IGHVIII-22-2, TRBD1, TRDD1, TRDD2, TRDD3, NMTRS-TGA3-1, TRIM60P10Y, ELOCP4, IGHD3OR15-3A, IGHD3OR15-3B, ZNF554, TSPY21P, ELOCP13,
KRTAP5-14P, YWHAEP2, TSPY16P, MTND3P3, ZBTB8A, HCAR1, IGHD2OR15-2A, IGHD2OR15-2B, ELOCP9, ZNF506, ATXN7L3, CDY8P, ZNF665, TMEM266, U2AF2, PSPN, IFT22, FAM227A, PDZD7, ZNF850, MTND3P20, NEK5, NMNAT1, HERC2P8, SLC35E3,
HERC2P5, GANAB, ZNF891, BLTP2, PDE4C, KIR3DX1, ATP1A4, ZNF774, KCTD19, AP4S1, NFE2L1, IGKV2D-36, ZNF70, IZUMO2, RBM22P2, ZNF716, MINK1, PCDHB1, ELOCP10, ELOCP34, TRIM73, BNIP3P37, EIF4G1, OLA1P2, STMND1,
ACBD7, LRRC57, APH1A, KIF6, P2RX5-TAX1BP3, TAOK2, CCNB3P1, TCEANC2, ZNF674, UPF1, SMG5, TLCD2, PRRC2A, MOGAT3, CATSPERG, NOP9, FAM120A, MOGS, ZNF8, OPHN1, ORC6, DAND5, C5AR2, SZRD1, USP9YP24,
WDR1, ISY1-RAB43, MRPS17P1, NACC1, AMD1P4, PKD1L2, CRIPTOP1, HDLBP, HNRNPL, RAB35, LRRC36, BAG6, TRIM72, LRRC59, BRK1P2, PLEKHD1, RPS6P20, CDC42BPB, FLII, PRPF19, CYP27C1, OR7D2, ZNF396, INPPL1, PCDHA9,
RPS6KA5, ZNF431, SPIRE2, PCDHA4, MPV17L, PPP1R9B, PAAF1, PPP5D1P, KDM5C, XKR9, TMEM213, SLC25A16, ZDHHC5, IGHVII-67-1, OLA1P3, PRKCSH, CNKSR3, ACTG1P9, KCNG4, NELFB, ZNF726, BCAS4, RNFT2, ZNF625-ZNF20, RAD23B,
MARVELD3, PCDHGA6, MYH9, PBX2, MFN2, SEC61A1, USHBP1, HDGF, INTS1, RPAIN, TMEM145, MGAT4B, ARF3, EEF2, MTND4P30, PRR19, NUCB1, SPINK9, PPP6R1, PGBD4, ZBTB3, LINC02210, ZNF445, F2RL3, SLC36A2,
AKT1, CENPB, TLN1, NUGGC, ZNF273, UBE2V1P7, CLUH, NICN1, RHBG, TERB1, TRAF7, SLC9A4, GNB1, FRMPD1, PDCD6IPP2, LYRM4, SDF4, ZNF320, ZNF383, CNR2, MCF2L2, ELOCP17, LRRC74B, KRT42P, SLC26A8,
SBF1, LRTOMT, TSPAN10, CYP3A43, FAM168B, DZANK1, TMEM105, ELOCP33, GCN1, AAMDC, SNRNP70, ORC4, ZNF283, P4HB, ZNF490, ADGRD2, RAB1B, ZNF738, CMC2, SH3BP5L, RBMY2UP, ZNF844, ZKSCAN3, CHMP4B, PTPA,
ACIN1, WNT9B, FAAP24, CCDC122, CDHR4, SDHAF4, SLC52A1, SLC51A, CRYZL1, MTFMT, DISP2, SPC25, USP5, TCTN2, IDO2, CIC, ANKRD52, PPP3R1, ZBTB25, NDUFV3, SH2D3A, EBPL, PTGR2, ZNF843, TMEM259,
SUPT6H, GTF3C1, DNAJC5, PCNX3, LHFPL5, HNRNPUL1, RASGRP3, ZNF99, ZNF527, CERS2, NOMO2, CCDC142, CEACAM22P, XPNPEP3, SCAF1, OR7E94P, SLC39A7, ZNF785, NSRP1, ZNF26, SLC28A2, EFCAB12, FER1L5, CARM1, BNIP3P28
